peroxisome fission
Caenorhabditis elegans, Gene Ontology annotations

The division of a mature peroxisome within a cell to form two or more separate peroxisome compartments.

Identifier: GO:0016559
Synonyms: peroxisome division; peroxisome proliferation
Parent terms: is a organelle fission; part of peroxisome organization
Aspect: biological process
Evidence codes: IBA biological aspect of ancestor; IEA electronic annotation; ISS sequence or structural similarity

Genes annotated directly (1):
- prx-11 (Peroxisomal biogenesis factor 11): involved in, IEA; IBA; ISS PMID:12665560

Genes annotated directly: involved in, IBA (4):
- drp-1 (Dynamin-1-like protein drp-1)
- eat-3 (Dynamin-like GTPase OPA1, mitochondrial)
- fis-1 (FIS1-related protein fis-1)
- fis-2 (FIS1-related protein fis-2)
